# SANT/Myb domain

Organism: Homo sapiens
Source: Harmonizome dataset InterPro Predicted Protein Domain Annotations
Set type: protein domain
Association: protein-protein domain associations by sequence similarity to domain signatures
Measurement: association by computational motif search

Genes (49):
BACC1, BDP1, CDC5L, CHD6, CHD7, CRAMP1, DMAP1, DMTF1, DNAJC1, DNAJC2, EP400, EZH1, EZH2, GON4L, MIDEAS, MIER1, MIER2, MIER3, MIS18BP1, MTA1, MTA2, MTA3, MYB, MYBL1, MYBL2,
MYPOP, MYSM1, NCOR1, NCOR2, RCOR1, RCOR2, RCOR3, RERE, SMARCA1, SMARCA5, SMARCC1, SMARCC2, SNAPC4, TADA2A, TADA2B, TERB1, TERF1, TERF2, TRERF1, TTF1, ZKSCAN2, ZNF541, ZSCAN20, ZZZ3

Link: https://www.ebi.ac.uk/interpro/entry/IPR001005
